# syndromic X-linked intellectual disability Snyder type

Organism: Xenopus laevis
Source: Alliance of Genome Resources disease annotations
Evidence codes: IEA electronic annotation

A syndromic X-linked intellectual disability characterized by mild to profound intellectual disability, facial asymmetry, marfanoid habitus, asthenic habitus, unsteady gait, thickened lower lip, nasal dysarthic speech, narrow or cleft palate, osteoporosis, kyphoscoliosis, long great toes, short stature, pectus carinatum, and myopia that has material basis in mutation in the SMS gene on chromosome Xp22.

Associated genes (1):
- sms.L (spermine synthase L homeolog): implicated via orthology, IEA based on SMS (Hsa)

Identifier: DOID:0060802
Synonyms: MRXSSR; SMS-related condition; SMS-related disorder; Snyder-Robinson mental retardation syndrome; Snyder-Robinson syndrome; spermine synthase deficiency
Parent terms: is a syndromic X-linked intellectual disability; is a X-linked recessive disease
